# AEBP2

Organism: Homo sapiens
Source: miEAA, NPInter mature

microRNAs (60):
hsa-miR-101-3p, hsa-miR-127-3p, hsa-miR-1284, hsa-miR-1304-5p, hsa-miR-138-2-3p, hsa-miR-139-3p, hsa-miR-144-3p, hsa-miR-145-3p, hsa-miR-154-3p, hsa-miR-16-2-3p, hsa-miR-182-3p, hsa-miR-1827, hsa-miR-195-3p, hsa-miR-205-3p, hsa-miR-2054, hsa-miR-29a-3p, hsa-miR-300, hsa-miR-302b-3p, hsa-miR-302d-3p, hsa-miR-3163, hsa-miR-3171, hsa-miR-328-3p, hsa-miR-338-3p, hsa-miR-33a-3p, hsa-miR-340-3p,
hsa-miR-362-3p, hsa-miR-373-3p, hsa-miR-374a-3p, hsa-miR-374b-3p, hsa-miR-381-3p, hsa-miR-410-3p, hsa-miR-4272, hsa-miR-4316, hsa-miR-499a-3p, hsa-miR-500b-5p, hsa-miR-501-3p, hsa-miR-513c-5p, hsa-miR-514b-3p, hsa-miR-517-5p, hsa-miR-520d-3p, hsa-miR-524-3p, hsa-miR-532-3p, hsa-miR-548c-3p, hsa-miR-548d-3p, hsa-miR-548n, hsa-miR-556-3p, hsa-miR-570-3p, hsa-miR-582-3p, hsa-miR-587, hsa-miR-607,
hsa-miR-616-3p, hsa-miR-629-3p, hsa-miR-641, hsa-miR-656-3p, hsa-miR-670-3p, hsa-miR-7-1-3p, hsa-miR-7-2-3p, hsa-miR-888-3p, hsa-miR-9-3p, hsa-miR-944
